Organism: Mus musculus
Source: miEAA, GO Annotations indirect mature

microRNAs (18):
- mmu-miR-1192
- mmu-miR-136-5p
- mmu-miR-15a-5p
- mmu-miR-19b-3p
- mmu-miR-223-3p
- mmu-miR-297b-3p
- mmu-miR-34b-5p
- mmu-miR-425-5p
- mmu-miR-466a-3p
- mmu-miR-466d-3p
- mmu-miR-466e-3p
- mmu-miR-466l-3p
- mmu-miR-466n-3p
- mmu-miR-467g
- mmu-miR-495-3p
- mmu-miR-582-5p
- mmu-miR-669m-3p
- mmu-miR-7b-5p

microRNA set: regulation of organelle organization (GO:0033043)
